# aldehyde oxidase activity

Organism: Gallus gallus
Source: Gene Ontology annotations
Aspect: molecular function
Evidence codes: IBA biological aspect of ancestor; IEA electronic annotation

Catalysis of the reaction: an aldehyde + O2 + H2O = a carboxylate + H2O2 + H+.

Genes annotated directly (2):
- AOX1 (aldehyde oxidase 1): enables, IEA; IBA
- AOX2 (aldehyde oxidase 2): enables, IEA; IBA

Identifier: GO:0004031
Parent terms: is a oxidoreductase activity, acting on the aldehyde or oxo group of donors, oxygen as acceptor
Child terms with annotated genes: aryl-aldehyde oxidase activity (1)
